Organism: Drosophila melanogaster
Source: Gene Ontology annotations
Aspect: biological process
Evidence codes: IMP mutant phenotype

Genes annotated directly (6):
- ssp (sunspot): involved in, IMP PMID:20430750
- otu (ovarian tumor): involved in, IMP PMID:12584247
- PolE2 (DNA polymerase epsilon subunit 2): involved in, IMP PMID:24224125
- SuUR (Suppressor of Under-Replication): involved in, IMP PMID:12584247
- Ntan1 (N-terminal amidohydrolase 1): involved in, IMP PMID:30002129
- E2f1 (E2F transcription factor 1): involved in, IMP PMID:29420631

GO term: positive regulation of DNA endoreduplication
Any process that activates or increases the frequency, rate or extent of DNA endoreduplication.
Identifier: GO:0032877
Synonyms: positive regulation of DNA endoreplication; positive regulation of DNA re-duplication; up regulation of DNA endoreduplication; up-regulation of DNA endoreduplication; upregulation of DNA endoreduplication
Parent terms: is a regulation of DNA endoreduplication; is a positive regulation of cell cycle process; is a positive regulation of DNA-templated DNA replication
Regulates: positively regulates DNA endoreduplication
